microRNA set: GO0010766 negative regulation of sodium ion transport
Species: Mus musculus
Database: miEAA, miRWalk GO mature

microRNAs (8):
- mmu-miR-149-5p
- mmu-miR-24-3p
- mmu-miR-324-3p
- mmu-miR-340-5p
- mmu-miR-362-5p
- mmu-miR-541-5p
- mmu-miR-7b-5p
- mmu-miR-9-5p
